Relations of Homo sapiens CRHR2 in MSigDB transcription factor motif sets, through Pathway Commons

CRHR2 has its expression controlled by NR3C1.